# chylomicron binding

Organism: Homo sapiens
Source: Gene Ontology annotations
Aspect: molecular function
Evidence codes: IBA biological aspect of ancestor; IDA direct assay

Binding to a chylomicron, a large lipoprotein particle (diameter 75-1200 nm) composed of a central core of triglycerides and cholesterol surrounded by a protein-phospholipid coating. The proteins include one molecule of apolipoprotein B-48 and may include a variety of apolipoproteins, including APOAs, APOCs and APOE.

Genes annotated directly (1):
- GPIHBP1 (glycosylphosphatidylinositol anchored high density lipoprotein binding protein 1): enables, IDA PMID:19304573; IBA

Identifier: GO:0035478
Parent terms: is a lipoprotein particle binding
